Organism: Homo sapiens
Source: Probes & Drugs

Targets (5):
- CTSK (cathepsin K): biochemical pActivity 8.85
- USP2 (ubiquitin specific peptidase 2): biochemical pActivity 4.73
- BLM (BLM RecQ like helicase): biochemical pActivity 4.75
- LMNA (lamin A/C): biochemical pActivity 5.75
- MAPT (microtubule associated protein tau): biochemical pActivity 7.6

Compound: E-64
